Organism: Homo sapiens
Source: TFLink, small-scale evidence

Targets (2):
- MITF (melanocyte inducing transcription factor): inferred by curator [ReMap, TRRUST]; PMID 11478782, 29087512, 29126285
- PROC (protein C, inactivator of coagulation factors Va and VIIIa): chromatin immunoprecipitation assay, inferred by curator [ReMap, TRRUST]; PMID 9553065, 29087512, 29126285

Transcription factor: ONECUT1 (one cut homeobox 1)
